BXPC3
Homo sapiens, Harmonizome dataset CCLE Cell Line Gene CNV Profiles

Human pancreatic adenocarcinoma cell line, established from a 61 year old human female. (BRENDA Tissue and Enzyme Source Ontology, BTO_0001861)

Set type: cell line
Association: gene-cell line associations by copy number variation of gene across cell lines
Measurement: copy number variation by microarray

High copy number (8):
- KCNT2 (potassium sodium-activated channel subfamily T member 2)
- CWC27 (CWC27 spliceosome associated cyclophilin)
- H2BW2 (H2B.W histone 2)
- H2BW1 (H2B.W histone 1)
- ZNF286A (zinc finger protein 286A)
- NKAIN2 (sodium/potassium transporting ATPase interacting 2)
- ATP11A (ATPase phospholipid transporting 11A)
- SPANXA2-OT1 (SPANXA2 overlapping transcript 1)

Low copy number (261):
LOC100505478, GLIS3-AS1, MIR511, SLC39A12, C10orf105, PSAP, ANAPC16, USP47, SLC39A12-AS1, TNFSF15, TNC, DELEC1, VSIR, TMEM236, RUFY2, MRC1, PPP1R17, UMODL1-AS1, ABCG1, LOC100507346, CYS1, KLF11, GRHL1, LOC100506274, DKK3,
ASCC1, CACNB2, MICAL2, SAP30BP, MX1, PI4KA, MIR3125, KCNF1, PDIA6, ATP6V1C2, LINC00570, SLC66A3, ZBTB21, ZNF295-AS1, SESTD1, ODC1, SNORA80B, OR2T27, RRM2, MIR4261, CDH23, TNFSF8, POU5F2, ARB2A, NBPF14,
UMODL1, LINC01249, RNASEH1-DT, TRAPPC12, RNASEH1, ADI1, MIR4262, NTSR2, LOC100506474, TRIB2, MIR4429, CIMIP5, E2F6, GRASLND, LOC400940, LINC00487, SOX11, FAT4, MIR2054, PTCH1, ID2, KIDINS220, CPSF3, ITGB1BP1, IAH1,
EYA4, LINC01304, MAOA, MAOB, ITGB4, MYT1L-AS1, PXDN, LOC153910, TMPRSS2, COLEC11, RPS7, LPIN1, GREB1, FLJ33534, ROCK2, LINC00112, LINC00479, LINC00111, PRDM15, RIPK4, ANKRD50, RSAD2, SILC1, LAPTM4A, MBOAT2,
ADAM17, YWHAQ, GCNT1, LRATD1, RNU6-33P, RNU6-34P, CMPK2, MIR4439, CCDC174, ZBTB38, ACP1, PPIAL4E, MAB21L2, LSM3, BBS12, IL21, CETN4P, IL2, BBS7, SPRY1, GRIP2, FGF2, NUDT6, LINC01091, FGD5,
RNF144A, LINC01630, FAM194C, ALKAL2, TMEM18, LINC01115, XPC, SNAR-H, RRP7BP, SERHL2, MEX3C, PRMT9, BLTP1, FAM135B, C2CD2, CHCHD4, NOL10, DOCK10, SH3YL1, TPO, TBCEL, USP25, HPCAL1, TMEM184C, MIR4799,
ADAD1, CDC73, FGD5P1, MRO, SC5D, C4orf46, ETFDH, PPID, ME2, TDO2, ASIC5, GUCY1B1, TECTA, LINC00620, WNT7A, TPRXL, HTT-AS, LRPAP1, HGFAC, LOC100133461, FNIP2, TMEM144, LINC00298, TMEM43, RXFP1,
GLIS3, ADRA2C, GASK1B, NBPF15, ELAC1, SNORD73A, PRSS48, LINC00955, DOK7, RGS12, VPS13A, LINC00299, FAM110C, SLC6A6, OTOP1, LYAR, TMEM128, ZBTB49, TIGD4, SH3D19, RPS3A, CHCHD3, NEDD4L, FHIP1A, MSANTD1,
MIR3140, MIR4453HG, MIR4453, MYT1L, AFG2A, LINC01278, NSG1, STX18, HTT, GUCY1A1, FAM86EP, ARHGEF12, LINC00602, MIR3945, LOC731424, TBXT, SMAD4, PDE1C, NBPF4, SFT2D1, PRR18, TAF1B, MPC1, LOC100289495, MIR1913,
TMEM154, GLRB, ARFIP1, TRPC3, PDGFC, SDC1, MIR3939, RPS6KA2-IT1, GPR31, RNASET2, C6orf118, BCRP2, LINC00473, ARHGEF9, DCLK2, STX18-AS1, FBXW7, CEP43, ARHGAP10, SORL1, FER, EXOC4, SPMIP2, ASAP2, TCP10L2,
PTPN13, NR3C2, ZNF132, ERBB4, PDE10A, CCR6, SLC9D1, JAK2, QKI, GRIK4, LRBA
